Organism: Homo sapiens
Source: ChEA3 tissue library, liver
Content: genes co-expressed with the factor in samples of this tissue

Co-expressed genes (300):
RP11-844G16.1, RP11-187E13.3, HMGB1P29, OR4A21P, MRM3P1, CTB-31N19.2, DASS-312M4.10, AP000860.2, RP11-677M14.6, LL22NC03-30E12.11, TRBV12-3, RP11-76E16.2, NDUFS5P6, PCMTD1P3, COX8C, RP11-728L1.1, OR7E31P, RAP1BP3, RP11-457I16.4, RP4-801G22.2, RPLP2P1, AC104389.32, RP11-648L3.1, IFNB1, CTC-505O3.1,
TUBB8P4, FBP2P1, WARS1P1, PRAMEF17, AC007908.1, ST13P16, KRT38, RP13-52K8.1, IGHV1OR15-6, TRBV10-3, BCAS2P2, TRAV3, OR2L6P, ATP5MC1P8, DNM1P32, AC009474.1, SSMEM1, MICD, RP13-177J6.4, MTND1P29, RP11-62E14.2, ANP32D, RAD21L1, CTD-2193P3.1, AC103563.4,
OR2T8, RP11-486O13.5, AP000357.4, TRDV1, PPP1R17, MTND2P29, CD1A, ACTL7A, AC055733.1, IGKV3D-7, RP4-801G22.3, PRDX1P1, RP11-152C15.1, RPL12P42, PRKAR1AP1, USF1P1, CTC-260E6.9, C18orf63, RP11-474C8.3, ATP6V1E1P1, GNG3, AC133965.1, RP11-719K4.7, TRIM64, MTND2P38,
RP1-130G2.1, NXNL1, DUX4L47, CTD-2224J9.7, PPBPP1, RP11-435F17.1, RP11-178D12.2, PSMA8, RPL23AP15, RP4-575N6.2, AC008074.5, TATDN2P1, TRIM49, GPR152, TMED10P2, TRBV6-6, AC010492.2, H3P44, RPL23AP45, FTLP8, AC018892.3, RPS3AP39, CXXC1P1, DUX4L27, DDX11L5,
SLC9B1P4, AC002486.3, RPL23AP77, IGHV1OR15-3, MTND1P11, RP11-582E3.4, PRORY, RP11-673D15.8, RP11-290O12.1, MTND5P25, CTD-2547E10.3, RP1-39G22.4, RP11-56M3.1, DBF4P1, OR8B7P, TM4SF19-DYNLT2B, FREM3, RPL12P24, RSL24D1P1, WASH4P, MEOX1, COX7A2P1, AC090804.1, RPS14P4, FABP5P2,
GSTA12P, HNRNPA3P12, RP11-407P2.1, CFAP58, GLRA4, H4C10P, TRHR, RP11-423F24.3, MTND1P15, ENTHD1, RP11-159H3.1, RPS12P31, RPS13P2, VTI1BP2, RP11-701I24.1, TRAV17, RP3-477M7.5, YWHAEP1, RPL26P19, AC006116.14, PTMAP8, RP11-50D9.1, RP11-569D9.5, RP11-29H23.7, OR7E109P,
YWHABP2, FAM24B, RP11-14I17.1, GSDMA, CALM2P3, ELL2P1, C12orf71, RBMS1P1, AC002310.17, ARB2BP, AC005795.1, PEBP1P3, SCRT1, RPL7P19, CD19, LIPN, EIF2S2P3, TRPC2, SPIN2B, CTC-454I21.3, RP3-393E18.1, KY, CYP2T1P, TREML4, PGPEP1L,
GARIN1B, TRBV2, GPRC6A, RP11-478H13.4, FABP4, RP11-402J6.3, OR2B6, ASS1P1, ENPP7P8, RP11-420J11.1, H2BC16P, SEC14L1P1, IL25, H2BC21, RP11-8H2.1, RP11-798K23.5, OR2B2, AC107083.1, RP11-89K11.1, NKAIN2, NENFP1, MMP20, RP11-203M5.6, RP11-430L17.1, BFSP2,
CTA-253N17.1, RP11-1109M24.13, RP5-1055C14.6, GOLGA6L7, TRIM64B, RP1-130L23.1, TRAV1-1, ARL5C, CAMP, SNAPC5P1, RGS13, RP4-803A2.1, RP11-161H23.10, LCE1E, TRAV20, G6PC2, DRC8, RBP7, PABPC1P7, PLCH1, TMSB4Y, ZNF90P1, RP1-102E24.9, AP000568.2, RP1-22N22.1,
THEM5, MTND2P9, SEPTIN5, MTND1P3, AC139712.2, CTC-493P15.2, AC012362.3, TRAJ22, MYZAP, CD1B, PRAMEF12, MTND4LP1, TMEM91, NBPF3, OR7E36P, RP11-3B12.4, INSL3, RP11-522B15.1, CTD-2318O12.1, RP11-452D12.1, RPS27P29, BRCC3P1, RP1-34B20.4, RRP15, ZNF385D,
ZNF367, MRAP2, RP11-613F22.7, MROH2B, MBD3L3, HTR3A, MTCO1P11, AC008155.2, FCRL1, HEATR9, SPANXN4, RP11-108K14.8, MARK2P4, YWHAZP5, STX11, BNIP3P5, ADGRB1, MKRN3, DDX11L16, HCRTR1, TTC4P1, AC079325.6, YWHAZP3, AC091180.1, LOXHD1,
RP11-434D2.9, HSPE1P25, TEX46, KCTD17, C10orf53, DRC7, AC005102.1, CTD-3092A11.1, C7orf25, CFAP206, MTND1P8, VN1R110P, RP11-578C11.2, RP11-142C4.4, TP53TG3D, SMKR1, CPNE4, OFCC1, SLC4A1AP, RP11-349N19.2, M1AP, ISCA1P3, RP11-9D8.1, RP11-175B9.3, TEX14

Transcription factor: DUX4 (double homeobox 4)
